# DNA nuclease activity

Organism: Arabidopsis thaliana
Source: Gene Ontology annotations
Aspect: molecular function
Evidence codes: IEA electronic annotation

Catalysis of the cleavage of ester linkages within deoxyribonucleic acid.

Genes annotated directly (1):
- AT3G46210 (Ribosomal protein S5 domain 2-like superfamily protein): enables, IEA

Further genes annotated to more specific terms (71):
ARP, AT1G01880, AT1G12244, AT1G18090, AT1G19025, AT1G19660, AT1G29630, AT1G34380, AT1G48360, AT1G56310, AT2G13840, AT2G26840, AT2G30350, AT2G36110, AT2G45700, AT3G11770, AT3G12410, AT3G12430, AT3G12440, AT3G12460, AT3G12470, AT3G32920, AT3G43910, AT3G48425, AT3G48900,
AT3G52050, AT3G52390, AT3G62320, AT4G13885, AT4G36050, AT5G06450, AT5G07810, AT5G26680, AT5G39770, AT5G46580, AT5G48350, AT5G60370, AT5G63960, AtCaN2, ATNTH1, BBD1, BFN1, CHR18, DME, DML1, DML2, DML3, DPD1, emb2411, ENDO2,
ENDO3, ENDO4, ENDO5, ERCC1, MLH1, MMH-1, MRE11, MUS81, NTH2, OGG1, PMS1, RAD51C, RECA1, RECA2, RECA3, SNM1, TIL1, TIL2, UVH1, UVH3, WRNEXO

Identifier: GO:0004536
Synonyms: deoxyribonuclease activity
Parent terms: is a nuclease activity; is a catalytic activity, acting on DNA
Child terms with annotated genes: DNA endonuclease activity (47); DNA exonuclease activity (30)
